# positive regulation of flocculation

Organism: Candida parapsilosis CDC317
Source: Gene Ontology annotations
Aspect: biological process
Evidence codes: IEA electronic annotation

Any process that activates or increases the frequency, rate or extent of flocculation.

Genes annotated directly (2):
- KIS2 (Kis2p): acts upstream of or within, IEA
- MUB1 (Mub1p): acts upstream of or within, IEA

Identifier: GO:1900735
Synonyms: up regulation of flocculation; up regulation of flocculation via cell wall protein-carbohydrate interaction; up-regulation of flocculation; up-regulation of flocculation via cell wall protein-carbohydrate interaction; upregulation of flocculation; upregulation of flocculation via cell wall protein-carbohydrate interaction
Parent terms: is a positive regulation of cell-cell adhesion; is a regulation of flocculation
Regulates: positively regulates flocculation
